# AI661453

Organism: Mus musculus
Source: miEAA, NPInter precursor

microRNAs (5):
mmu-mir-455, mmu-mir-27b, mmu-mir-212, mmu-mir-132, mmu-mir-27a
